Organism: Homo sapiens
Source: Harmonizome dataset GO Biological Process Annotations 2025
Set type: biological process
Association: gene-biological process associations from curated gene annotations
Measurement: association by literature curation

Genes (56):
A4GALT B3GALNT1 B3GALT4 B3GNT5 B4GALT6 CERK CWH43 DPM1 DPM2 DPM3 FUT1 FUT2 FUT4 FUT6 FUT9 GAL3ST1 GBGT1 LARGE1 MPPE1 PGAP1 PGAP2 PGAP3 PGAP4 PIGA PIGB
PIGC PIGF PIGG PIGH PIGL PIGM PIGN PIGO PIGP PIGQ PIGU PIGV PIGW PIGY PIGZ SCCPDH SLC30A5 ST3GAL2 ST3GAL3 ST3GAL4 ST3GAL5 ST3GAL6 ST6GALNAC5 ST6GALNAC6 ST8SIA1
ST8SIA3 ST8SIA5 ST8SIA6 TM9SF2 UGCG UGT8

Set: glycolipid biosynthetic process
The chemical reactions and pathways resulting in the formation of glycolipid, a class of 1,2-di-O-acylglycerols joined at oxygen 3 by a glycosidic linkage to a carbohydrate part (usually a mono-, di- or tri-saccharide). (Gene Ontology, GO_0009247)
Link: http://amigo.geneontology.org/amigo/term/GO:0009247
